Organism: Homo sapiens
Source: Harmonizome dataset HMDB Metabolites of Enzymes
Set type: metabolite
Association: protein-metabolite associations by manual literature curation
Measurement: association by literature curation

Genes (34):
CEL, CPT1B, P4HB, CD36, CETP, LIPE, APOA4, MGLL, PNPLA3, APOA5, LIPG, CPT1A, MOGAT3, APOC3, MOGAT2, SLC27A1, PNPLA4, LPL, PLB1, DGAT2, MTTP, APOE, PNLIP, APOB, DGAT1,
LIPA, CPT2, LIPF, APOA1, CES1, PNLIPRP2, PNLIPRP1, LIPC, MOGAT1

Set: TG(18:2(9Z,12Z)/20:2n6/22:2(13Z,16Z))
Link: http://www.hmdb.ca/metabolites/HMDB52656
